microRNA set: external side of plasma membrane (GO:0009897) (part 2 of 2)
Species: Homo sapiens
Database: miEAA, GO Annotations indirect mature

microRNAs, continued:
hsa-miR-4731-3p, hsa-miR-4731-5p, hsa-miR-4732-5p, hsa-miR-4733-3p, hsa-miR-4733-5p, hsa-miR-4735-3p, hsa-miR-4735-5p, hsa-miR-4736, hsa-miR-4738-3p, hsa-miR-4739, hsa-miR-4740-3p, hsa-miR-4741, hsa-miR-4742-3p, hsa-miR-4743-3p, hsa-miR-4743-5p, hsa-miR-4744, hsa-miR-4745-5p, hsa-miR-4746-3p, hsa-miR-4747-3p, hsa-miR-4747-5p, hsa-miR-4748, hsa-miR-4751, hsa-miR-4752, hsa-miR-4753-3p, hsa-miR-4755-3p,
hsa-miR-4755-5p, hsa-miR-4756-3p, hsa-miR-4756-5p, hsa-miR-4757-5p, hsa-miR-4760-3p, hsa-miR-4762-3p, hsa-miR-4763-3p, hsa-miR-4763-5p, hsa-miR-4764-3p, hsa-miR-4764-5p, hsa-miR-4766-3p, hsa-miR-4766-5p, hsa-miR-4767, hsa-miR-4768-3p, hsa-miR-4768-5p, hsa-miR-4770, hsa-miR-4772-3p, hsa-miR-4772-5p, hsa-miR-4775, hsa-miR-4777-3p, hsa-miR-4778-3p, hsa-miR-4778-5p, hsa-miR-4779, hsa-miR-4780, hsa-miR-4781-3p,
hsa-miR-4781-5p, hsa-miR-4782-5p, hsa-miR-4783-5p, hsa-miR-4784, hsa-miR-4785, hsa-miR-4786-3p, hsa-miR-4786-5p, hsa-miR-4787-3p, hsa-miR-4787-5p, hsa-miR-4789-3p, hsa-miR-4789-5p, hsa-miR-4790-3p, hsa-miR-4793-3p, hsa-miR-4793-5p, hsa-miR-4794, hsa-miR-4795-3p, hsa-miR-4795-5p, hsa-miR-4796-3p, hsa-miR-4797-5p, hsa-miR-4798-3p, hsa-miR-4799-5p, hsa-miR-4801, hsa-miR-4803, hsa-miR-4804-3p, hsa-miR-4804-5p,
hsa-miR-483-3p, hsa-miR-483-5p, hsa-miR-484, hsa-miR-485-3p, hsa-miR-485-5p, hsa-miR-486-3p, hsa-miR-486-5p, hsa-miR-487b-3p, hsa-miR-488-3p, hsa-miR-488-5p, hsa-miR-490-3p, hsa-miR-491-5p, hsa-miR-493-3p, hsa-miR-493-5p, hsa-miR-495-3p, hsa-miR-495-5p, hsa-miR-496, hsa-miR-497-5p, hsa-miR-498-5p, hsa-miR-499a-3p, hsa-miR-499b-3p, hsa-miR-499b-5p, hsa-miR-5000-3p, hsa-miR-5000-5p, hsa-miR-5001-3p,
hsa-miR-5001-5p, hsa-miR-5003-3p, hsa-miR-5003-5p, hsa-miR-5004-3p, hsa-miR-5004-5p, hsa-miR-5006-3p, hsa-miR-5007-3p, hsa-miR-5007-5p, hsa-miR-5008-3p, hsa-miR-5008-5p, hsa-miR-500a-3p, hsa-miR-500a-5p, hsa-miR-500b-3p, hsa-miR-500b-5p, hsa-miR-501-3p, hsa-miR-501-5p, hsa-miR-5010-3p, hsa-miR-5010-5p, hsa-miR-5011-5p, hsa-miR-502-3p, hsa-miR-502-5p, hsa-miR-503-5p, hsa-miR-504-3p, hsa-miR-504-5p, hsa-miR-5047,
hsa-miR-505-3p, hsa-miR-505-5p, hsa-miR-506-3p, hsa-miR-506-5p, hsa-miR-507, hsa-miR-508-3p, hsa-miR-508-5p, hsa-miR-5087, hsa-miR-5088-3p, hsa-miR-5088-5p, hsa-miR-5089-5p, hsa-miR-509-3-5p, hsa-miR-509-3p, hsa-miR-509-5p, hsa-miR-5092, hsa-miR-5094, hsa-miR-510-3p, hsa-miR-510-5p, hsa-miR-511-3p, hsa-miR-511-5p, hsa-miR-512-3p, hsa-miR-512-5p, hsa-miR-513a-3p, hsa-miR-513a-5p, hsa-miR-513c-3p,
hsa-miR-513c-5p, hsa-miR-514a-5p, hsa-miR-514b-5p, hsa-miR-515-3p, hsa-miR-515-5p, hsa-miR-516b-5p, hsa-miR-517-5p, hsa-miR-5186, hsa-miR-5189-3p, hsa-miR-5189-5p, hsa-miR-518a-5p, hsa-miR-518c-5p, hsa-miR-518d-5p, hsa-miR-518e-5p, hsa-miR-518f-5p, hsa-miR-5190, hsa-miR-5193, hsa-miR-5196-5p, hsa-miR-5197-3p, hsa-miR-5197-5p, hsa-miR-519a-3p, hsa-miR-519a-5p, hsa-miR-519b-3p, hsa-miR-519b-5p, hsa-miR-519c-3p,
hsa-miR-519c-5p, hsa-miR-519d-3p, hsa-miR-519d-5p, hsa-miR-519e-3p, hsa-miR-519e-5p, hsa-miR-520a-3p, hsa-miR-520a-5p, hsa-miR-520b-3p, hsa-miR-520c-3p, hsa-miR-520c-5p, hsa-miR-520d-3p, hsa-miR-520d-5p, hsa-miR-520e-3p, hsa-miR-520f-3p, hsa-miR-520g-3p, hsa-miR-520g-5p, hsa-miR-520h, hsa-miR-522-5p, hsa-miR-523-5p, hsa-miR-524-5p, hsa-miR-525-5p, hsa-miR-526a-5p, hsa-miR-526b-3p, hsa-miR-526b-5p, hsa-miR-527,
hsa-miR-532-3p, hsa-miR-539-3p, hsa-miR-539-5p, hsa-miR-541-3p, hsa-miR-541-5p, hsa-miR-542-3p, hsa-miR-542-5p, hsa-miR-543, hsa-miR-544b, hsa-miR-548a-3p, hsa-miR-548a-5p, hsa-miR-548ab, hsa-miR-548ac, hsa-miR-548ad-5p, hsa-miR-548ae-3p, hsa-miR-548ae-5p, hsa-miR-548ag, hsa-miR-548ah-3p, hsa-miR-548ah-5p, hsa-miR-548ai, hsa-miR-548aj-3p, hsa-miR-548aj-5p, hsa-miR-548ak, hsa-miR-548am-3p, hsa-miR-548am-5p,
hsa-miR-548an, hsa-miR-548ao-5p, hsa-miR-548ap-5p, hsa-miR-548aq-3p, hsa-miR-548aq-5p, hsa-miR-548ar-3p, hsa-miR-548ar-5p, hsa-miR-548as-3p, hsa-miR-548as-5p, hsa-miR-548at-3p, hsa-miR-548au-3p, hsa-miR-548au-5p, hsa-miR-548av-3p, hsa-miR-548av-5p, hsa-miR-548aw, hsa-miR-548ax, hsa-miR-548ay-3p, hsa-miR-548ay-5p, hsa-miR-548az-3p, hsa-miR-548az-5p, hsa-miR-548b-3p, hsa-miR-548b-5p, hsa-miR-548ba, hsa-miR-548bb-3p, hsa-miR-548bb-5p,
hsa-miR-548c-3p, hsa-miR-548c-5p, hsa-miR-548d-3p, hsa-miR-548d-5p, hsa-miR-548e-3p, hsa-miR-548e-5p, hsa-miR-548f-3p, hsa-miR-548f-5p, hsa-miR-548g-3p, hsa-miR-548g-5p, hsa-miR-548h-3p, hsa-miR-548h-5p, hsa-miR-548i, hsa-miR-548j-3p, hsa-miR-548j-5p, hsa-miR-548k, hsa-miR-548l, hsa-miR-548m, hsa-miR-548n, hsa-miR-548o-3p, hsa-miR-548o-5p, hsa-miR-548p, hsa-miR-548s, hsa-miR-548t-5p, hsa-miR-548u,
hsa-miR-548w, hsa-miR-548x-3p, hsa-miR-548x-5p, hsa-miR-548y, hsa-miR-548z, hsa-miR-550a-3-5p, hsa-miR-550a-3p, hsa-miR-550a-5p, hsa-miR-550b-2-5p, hsa-miR-550b-3p, hsa-miR-551b-5p, hsa-miR-552-3p, hsa-miR-552-5p, hsa-miR-554, hsa-miR-556-5p, hsa-miR-557, hsa-miR-5572, hsa-miR-5579-5p, hsa-miR-558, hsa-miR-5580-3p, hsa-miR-5581-3p, hsa-miR-5582-3p, hsa-miR-5582-5p, hsa-miR-5583-3p, hsa-miR-5584-3p,
hsa-miR-5584-5p, hsa-miR-5585-3p, hsa-miR-5585-5p, hsa-miR-5586-3p, hsa-miR-5587-5p, hsa-miR-5588-3p, hsa-miR-5589-3p, hsa-miR-5589-5p, hsa-miR-559, hsa-miR-5590-3p, hsa-miR-5591-5p, hsa-miR-564, hsa-miR-567, hsa-miR-568, hsa-miR-5680, hsa-miR-5682, hsa-miR-5684, hsa-miR-5685, hsa-miR-5688, hsa-miR-5690, hsa-miR-5691, hsa-miR-5692a, hsa-miR-5692b, hsa-miR-5692c, hsa-miR-5693,
hsa-miR-5694, hsa-miR-5695, hsa-miR-5696, hsa-miR-5697, hsa-miR-5698, hsa-miR-5699-3p, hsa-miR-570-3p, hsa-miR-570-5p, hsa-miR-5701, hsa-miR-5702, hsa-miR-5703, hsa-miR-5706, hsa-miR-572, hsa-miR-573, hsa-miR-5739, hsa-miR-574-5p, hsa-miR-576-3p, hsa-miR-576-5p, hsa-miR-577, hsa-miR-5787, hsa-miR-579-3p, hsa-miR-580-3p, hsa-miR-582-3p, hsa-miR-582-5p, hsa-miR-583,
hsa-miR-584-5p, hsa-miR-587, hsa-miR-588, hsa-miR-589-5p, hsa-miR-590-3p, hsa-miR-590-5p, hsa-miR-591, hsa-miR-593-3p, hsa-miR-595, hsa-miR-596, hsa-miR-597-3p, hsa-miR-597-5p, hsa-miR-598-3p, hsa-miR-601, hsa-miR-603, hsa-miR-605-3p, hsa-miR-605-5p, hsa-miR-606, hsa-miR-6069, hsa-miR-607, hsa-miR-6070, hsa-miR-6072, hsa-miR-6073, hsa-miR-6074, hsa-miR-6077,
hsa-miR-6079, hsa-miR-608, hsa-miR-6081, hsa-miR-6083, hsa-miR-6086, hsa-miR-6088, hsa-miR-6089, hsa-miR-6090, hsa-miR-610, hsa-miR-612, hsa-miR-6124, hsa-miR-6126, hsa-miR-6127, hsa-miR-6128, hsa-miR-6129, hsa-miR-613, hsa-miR-6130, hsa-miR-6131, hsa-miR-6132, hsa-miR-6133, hsa-miR-6134, hsa-miR-615-3p, hsa-miR-616-5p, hsa-miR-6165, hsa-miR-617,
hsa-miR-618, hsa-miR-619-3p, hsa-miR-619-5p, hsa-miR-623, hsa-miR-625-5p, hsa-miR-626, hsa-miR-627-3p, hsa-miR-627-5p, hsa-miR-628-3p, hsa-miR-628-5p, hsa-miR-629-3p, hsa-miR-630, hsa-miR-631, hsa-miR-632, hsa-miR-633, hsa-miR-634, hsa-miR-635, hsa-miR-636, hsa-miR-638, hsa-miR-640, hsa-miR-641, hsa-miR-642a-3p, hsa-miR-642a-5p, hsa-miR-642b-3p, hsa-miR-642b-5p,
hsa-miR-644a, hsa-miR-646, hsa-miR-647, hsa-miR-648, hsa-miR-649, hsa-miR-6499-3p, hsa-miR-6499-5p, hsa-miR-650, hsa-miR-6500-3p, hsa-miR-6501-3p, hsa-miR-6501-5p, hsa-miR-6502-3p, hsa-miR-6504-3p, hsa-miR-6504-5p, hsa-miR-6505-3p, hsa-miR-6505-5p, hsa-miR-6506-5p, hsa-miR-6507-3p, hsa-miR-6508-3p, hsa-miR-6508-5p, hsa-miR-6509-3p, hsa-miR-6509-5p, hsa-miR-651-3p, hsa-miR-6510-3p, hsa-miR-6510-5p,
hsa-miR-6511a-3p, hsa-miR-6511a-5p, hsa-miR-6511b-3p, hsa-miR-6511b-5p, hsa-miR-6512-3p, hsa-miR-6512-5p, hsa-miR-6513-3p, hsa-miR-6513-5p, hsa-miR-6514-3p, hsa-miR-6514-5p, hsa-miR-6515-3p, hsa-miR-6515-5p, hsa-miR-6516-3p, hsa-miR-6516-5p, hsa-miR-653-3p, hsa-miR-653-5p, hsa-miR-654-3p, hsa-miR-654-5p, hsa-miR-655-3p, hsa-miR-656-3p, hsa-miR-657, hsa-miR-658, hsa-miR-660-3p, hsa-miR-661, hsa-miR-662,
hsa-miR-663a, hsa-miR-664a-3p, hsa-miR-664a-5p, hsa-miR-664b-3p, hsa-miR-665, hsa-miR-668-3p, hsa-miR-668-5p, hsa-miR-670-3p, hsa-miR-670-5p, hsa-miR-671-5p, hsa-miR-6715a-3p, hsa-miR-6715b-3p, hsa-miR-6715b-5p, hsa-miR-6716-5p, hsa-miR-6717-5p, hsa-miR-6720-3p, hsa-miR-6720-5p, hsa-miR-6721-5p, hsa-miR-6722-3p, hsa-miR-6722-5p, hsa-miR-6724-5p, hsa-miR-6726-3p, hsa-miR-6726-5p, hsa-miR-6727-3p, hsa-miR-6728-3p,
hsa-miR-6728-5p, hsa-miR-6729-3p, hsa-miR-6729-5p, hsa-miR-6731-5p, hsa-miR-6732-3p, hsa-miR-6732-5p, hsa-miR-6733-3p, hsa-miR-6733-5p, hsa-miR-6734-3p, hsa-miR-6735-5p, hsa-miR-6736-3p, hsa-miR-6736-5p, hsa-miR-6737-3p, hsa-miR-6737-5p, hsa-miR-6738-3p, hsa-miR-6739-3p, hsa-miR-6739-5p, hsa-miR-6740-5p, hsa-miR-6741-3p, hsa-miR-6741-5p, hsa-miR-6742-3p, hsa-miR-6742-5p, hsa-miR-6743-5p, hsa-miR-6744-3p, hsa-miR-6744-5p,
hsa-miR-6745, hsa-miR-6746-5p, hsa-miR-6747-3p, hsa-miR-6747-5p, hsa-miR-6749-3p, hsa-miR-675-3p, hsa-miR-6750-3p, hsa-miR-6750-5p, hsa-miR-6751-5p, hsa-miR-6752-3p, hsa-miR-6752-5p, hsa-miR-6753-3p, hsa-miR-6753-5p, hsa-miR-6754-3p, hsa-miR-6754-5p, hsa-miR-6755-3p, hsa-miR-6755-5p, hsa-miR-6756-3p, hsa-miR-6756-5p, hsa-miR-6757-5p, hsa-miR-6758-3p, hsa-miR-6758-5p, hsa-miR-676-3p, hsa-miR-676-5p, hsa-miR-6760-3p,
hsa-miR-6760-5p, hsa-miR-6761-5p, hsa-miR-6762-5p, hsa-miR-6763-5p, hsa-miR-6764-3p, hsa-miR-6764-5p, hsa-miR-6765-3p, hsa-miR-6765-5p, hsa-miR-6766-5p, hsa-miR-6767-3p, hsa-miR-6768-3p, hsa-miR-6768-5p, hsa-miR-6769a-3p, hsa-miR-6769a-5p, hsa-miR-6769b-3p, hsa-miR-6769b-5p, hsa-miR-6770-5p, hsa-miR-6771-3p, hsa-miR-6771-5p, hsa-miR-6773-3p, hsa-miR-6773-5p, hsa-miR-6774-5p, hsa-miR-6775-3p, hsa-miR-6776-5p, hsa-miR-6777-3p,
hsa-miR-6777-5p, hsa-miR-6778-3p, hsa-miR-6778-5p, hsa-miR-6779-5p, hsa-miR-6780a-3p, hsa-miR-6780a-5p, hsa-miR-6780b-3p, hsa-miR-6780b-5p, hsa-miR-6781-3p, hsa-miR-6781-5p, hsa-miR-6782-3p, hsa-miR-6782-5p, hsa-miR-6783-3p, hsa-miR-6784-5p, hsa-miR-6785-5p, hsa-miR-6787-3p, hsa-miR-6787-5p, hsa-miR-6788-5p, hsa-miR-6790-3p, hsa-miR-6790-5p, hsa-miR-6791-3p, hsa-miR-6791-5p, hsa-miR-6792-3p, hsa-miR-6792-5p, hsa-miR-6793-3p,
hsa-miR-6794-3p, hsa-miR-6794-5p, hsa-miR-6795-5p, hsa-miR-6796-3p, hsa-miR-6796-5p, hsa-miR-6797-5p, hsa-miR-6798-3p, hsa-miR-6798-5p, hsa-miR-6799-5p, hsa-miR-6800-3p, hsa-miR-6801-5p, hsa-miR-6802-3p, hsa-miR-6803-5p, hsa-miR-6805-3p, hsa-miR-6805-5p, hsa-miR-6806-3p, hsa-miR-6806-5p, hsa-miR-6807-5p, hsa-miR-6808-3p, hsa-miR-6808-5p, hsa-miR-6809-3p, hsa-miR-6810-5p, hsa-miR-6811-3p, hsa-miR-6811-5p, hsa-miR-6812-3p,
hsa-miR-6812-5p, hsa-miR-6815-3p, hsa-miR-6816-3p, hsa-miR-6816-5p, hsa-miR-6817-3p, hsa-miR-6818-3p, hsa-miR-6818-5p, hsa-miR-6819-3p, hsa-miR-6819-5p, hsa-miR-6820-3p, hsa-miR-6820-5p, hsa-miR-6821-3p, hsa-miR-6821-5p, hsa-miR-6822-5p, hsa-miR-6823-3p, hsa-miR-6823-5p, hsa-miR-6824-3p, hsa-miR-6825-5p, hsa-miR-6826-3p, hsa-miR-6826-5p, hsa-miR-6827-3p, hsa-miR-6827-5p, hsa-miR-6828-3p, hsa-miR-6829-3p, hsa-miR-6829-5p,
hsa-miR-6830-3p, hsa-miR-6831-5p, hsa-miR-6832-3p, hsa-miR-6832-5p, hsa-miR-6833-3p, hsa-miR-6833-5p, hsa-miR-6834-5p, hsa-miR-6835-3p, hsa-miR-6835-5p, hsa-miR-6836-3p, hsa-miR-6836-5p, hsa-miR-6837-3p, hsa-miR-6837-5p, hsa-miR-6838-5p, hsa-miR-6839-5p, hsa-miR-6840-3p, hsa-miR-6841-3p, hsa-miR-6842-3p, hsa-miR-6842-5p, hsa-miR-6843-3p, hsa-miR-6844, hsa-miR-6845-3p, hsa-miR-6845-5p, hsa-miR-6846-3p, hsa-miR-6846-5p,
hsa-miR-6847-3p, hsa-miR-6847-5p, hsa-miR-6848-3p, hsa-miR-6848-5p, hsa-miR-6849-3p, hsa-miR-6851-5p, hsa-miR-6852-3p, hsa-miR-6852-5p, hsa-miR-6853-3p, hsa-miR-6854-5p, hsa-miR-6855-5p, hsa-miR-6856-3p, hsa-miR-6856-5p, hsa-miR-6857-5p, hsa-miR-6859-5p, hsa-miR-6860, hsa-miR-6862-5p, hsa-miR-6864-3p, hsa-miR-6864-5p, hsa-miR-6865-3p, hsa-miR-6866-3p, hsa-miR-6866-5p, hsa-miR-6867-3p, hsa-miR-6867-5p, hsa-miR-6868-3p,
hsa-miR-6868-5p, hsa-miR-6869-5p, hsa-miR-6870-5p, hsa-miR-6871-3p, hsa-miR-6871-5p, hsa-miR-6872-3p, hsa-miR-6873-3p, hsa-miR-6873-5p, hsa-miR-6875-3p, hsa-miR-6875-5p, hsa-miR-6876-3p, hsa-miR-6876-5p, hsa-miR-6877-3p, hsa-miR-6878-3p, hsa-miR-6878-5p, hsa-miR-6879-3p, hsa-miR-6879-5p, hsa-miR-6880-5p, hsa-miR-6881-3p, hsa-miR-6883-3p, hsa-miR-6883-5p, hsa-miR-6884-3p, hsa-miR-6884-5p, hsa-miR-6885-3p, hsa-miR-6885-5p,
hsa-miR-6886-3p, hsa-miR-6886-5p, hsa-miR-6887-3p, hsa-miR-6887-5p, hsa-miR-6888-3p, hsa-miR-6888-5p, hsa-miR-6889-3p, hsa-miR-6889-5p, hsa-miR-6890-3p, hsa-miR-6890-5p, hsa-miR-6891-3p, hsa-miR-6891-5p, hsa-miR-6892-3p, hsa-miR-6892-5p, hsa-miR-6893-3p, hsa-miR-6893-5p, hsa-miR-6894-3p, hsa-miR-6894-5p, hsa-miR-6895-3p, hsa-miR-7-1-3p, hsa-miR-7-2-3p, hsa-miR-7-5p, hsa-miR-708-3p, hsa-miR-708-5p, hsa-miR-7106-3p,
hsa-miR-7106-5p, hsa-miR-7107-3p, hsa-miR-7107-5p, hsa-miR-7108-3p, hsa-miR-7109-3p, hsa-miR-7109-5p, hsa-miR-7110-3p, hsa-miR-7110-5p, hsa-miR-7111-3p, hsa-miR-7111-5p, hsa-miR-7113-3p, hsa-miR-7113-5p, hsa-miR-7114-3p, hsa-miR-7114-5p, hsa-miR-7150, hsa-miR-7151-3p, hsa-miR-7152-3p, hsa-miR-7152-5p, hsa-miR-7153-3p, hsa-miR-7153-5p, hsa-miR-7154-3p, hsa-miR-7154-5p, hsa-miR-7155-5p, hsa-miR-7156-3p, hsa-miR-7156-5p,
hsa-miR-7157-3p, hsa-miR-7157-5p, hsa-miR-7158-3p, hsa-miR-7159-5p, hsa-miR-7160-5p, hsa-miR-7161-5p, hsa-miR-7162-3p, hsa-miR-744-3p, hsa-miR-744-5p, hsa-miR-7515, hsa-miR-758-3p, hsa-miR-759, hsa-miR-760, hsa-miR-761, hsa-miR-762, hsa-miR-764, hsa-miR-765, hsa-miR-766-3p, hsa-miR-766-5p, hsa-miR-767-3p, hsa-miR-767-5p, hsa-miR-769-3p, hsa-miR-769-5p, hsa-miR-770-5p, hsa-miR-7703,
hsa-miR-7704, hsa-miR-7843-3p, hsa-miR-7843-5p, hsa-miR-7844-5p, hsa-miR-7846-3p, hsa-miR-7847-3p, hsa-miR-7849-3p, hsa-miR-7851-3p, hsa-miR-7852-3p, hsa-miR-7854-3p, hsa-miR-7855-5p, hsa-miR-7856-5p, hsa-miR-7974, hsa-miR-7975, hsa-miR-7976, hsa-miR-7977, hsa-miR-802, hsa-miR-8052, hsa-miR-8053, hsa-miR-8054, hsa-miR-8055, hsa-miR-8056, hsa-miR-8060, hsa-miR-8062, hsa-miR-8064,
hsa-miR-8066, hsa-miR-8067, hsa-miR-8068, hsa-miR-8070, hsa-miR-8071, hsa-miR-8073, hsa-miR-8080, hsa-miR-8081, hsa-miR-8082, hsa-miR-8084, hsa-miR-8085, hsa-miR-8089, hsa-miR-8485, hsa-miR-873-3p, hsa-miR-873-5p, hsa-miR-875-3p, hsa-miR-876-5p, hsa-miR-877-3p, hsa-miR-877-5p, hsa-miR-885-3p, hsa-miR-887-3p, hsa-miR-887-5p, hsa-miR-889-5p, hsa-miR-891a-3p, hsa-miR-891b,
hsa-miR-892a, hsa-miR-892c-3p, hsa-miR-892c-5p, hsa-miR-9-3p, hsa-miR-9-5p, hsa-miR-920, hsa-miR-922, hsa-miR-924, hsa-miR-92a-1-5p, hsa-miR-92a-2-5p, hsa-miR-92a-3p, hsa-miR-92b-3p, hsa-miR-93-5p, hsa-miR-935, hsa-miR-936, hsa-miR-937-5p, hsa-miR-939-3p, hsa-miR-939-5p, hsa-miR-940, hsa-miR-942-3p, hsa-miR-942-5p, hsa-miR-95-5p, hsa-miR-9500, hsa-miR-96-3p, hsa-miR-96-5p,
hsa-miR-98-3p, hsa-miR-98-5p
